Charcot-Marie-Tooth disease type 2Y
Caenorhabditis elegans, Alliance of Genome Resources disease annotations

A Charcot-Marie-Tooth disease type 2 that has material basis in heterozygous mutation in the VCP gene on chromosome 9p13.

Identifier: DOID:0110168
Synonyms: autosomal dominant axonal Charcot-Marie-Tooth type 2Y; autosomal dominant Charcot-Marie-Tooth disease type 2 due to VCP mutation; CHARCOT-MARIE-TOOTH DISEASE, AXONAL, AUTOSOMAL DOMINANT, TYPE 2Y; Charcot-Marie-Tooth Disease, Axonal, Type 2Y; Charcot-Marie-Tooth neuropathy type 2Y; CMT2 due to VCP mutation
Parent terms: is a Charcot-Marie-Tooth disease type 2; is a autosomal dominant disease
Evidence codes: IEA electronic annotation

Associated genes (2):
- cdc-48.1 (Transitional endoplasmic reticulum ATPase homolog 1): implicated via orthology, IEA based on CDC48 (Sce), VCP (Hsa)
- cdc-48.2 (Transitional endoplasmic reticulum ATPase homolog 2): implicated via orthology, IEA based on CDC48 (Sce), VCP (Hsa)
